# ZNF750 (zinc finger protein 750)

Organism: Homo sapiens
Source: ChEA3 tissue library, brain
Content: genes co-expressed with the factor in samples of this tissue

Co-expressed genes (300):
ABCA9, FXYD3, KLRD1, ACOT11, FABP5P5, PRRG4, AC008072.1, P2RY4, KYNU, TUBAL3, C4BPB, MTND2P7, XAF1, HTRA4, FCRL5, TIGD1, CLN5, OPRM1, ADGB, KCNE4, MICB, TSPY17P, GADL1, TOGARAM2, NECTIN4,
PARP15, SCART1, ZC3H11D, ENPP7, KCNJ5, CSPG4P12, MTCO3P45, HTN1, STARD8, PAX1, RP11-47I22.4, RP11-749H20.3, OR5D17P, TMEM212, AP002962.1, SH2D4A, SZT2, RP11-216M21.1, FBXO15, FAM241A, CFLAR, CCDC125, ATP10B, FRK, MYLK3,
ARHGAP15, IKZF3, CFAP69, AL023806.1, ATXN3, ASB3, ELF3, ABCA6, PRB1, TMEM182, PUS7L, RP11-536C10.3, WDPCP, OR7E162P, TCAF2, IMPDH1P11, C3P1, RP11-177B4.1, WTIP, ALPK1, AL596220.1, LINC02898, MTR, SLFN12L, GALR1,
OLA1P3, ITPRID1, PROM2, ART3, MCF2L2, ADAM32, SUCLG2P4, POU5F2, LRRC74B, RP11-452D2.2, PRDM14, RP11-153M7.3, SULT1B1, CTD-2554C21.2, TRAPPC3L, SPTLC3, TMEM89, RP11-484L7.2, RP11-455G16.1, CCDC144BP, RDH16, CH17-472G23.4, RP11-483E23.9, AKR1B15, RP11-612J15.3,
ERVW-1, DGKA, EFCAB6, TMEM45A, AC156455.2, PDE6A, BMS1P2, CTCFL, AC138517.6, NXNL2, CYSLTR1, TECRL, RP11-75A9.1, NOPCHAP1, ZNF471, DELEC1, MORC4, RP1-130L23.1, LDHAL6CP, RP11-169L17.3, RP11-671E7.1, THAP12P9, HELB, ACSF3, CRACR2A,
INTU, ANKLE1, DPYSL2, PLEKHA5, SPATA6L, HPN, CYB5R4, HTR3B, USP9YP3, PPIAP25, ADGRF1, ABO, ZNF670-ZNF695, SHC4, PPIP5K2, SLC5A1, TAC4, RP11-568K15.1, CALML5, TPH2, SLC30A2, HACE1, APOL6, KCNH6, RP11-1060J15.3,
PCDHA4, ANKRD20A19P, RP11-157L3.11, PRR15L, MOK, SLC22A8, CCDC122, LHFPL5, PKD1L2, LST1, SHISA9, EPPIN, ARID1B, CTD-2046J7.1, ZNF14, PTPN7, PLA2G7, NOX4, FMO5, ANKRD30BL, GSTO2, DAAM1, MIPOL1, AC131263.1, SERPINA10,
EHF, ITK, ACKR2, CA5A, EYS, NPAP1, CLDN4, MCTP2, RP11-12A20.7, TCF4, NEDD4, ANKRD20A5P, RP11-307A17.2, CAPS2, CFAP54, RNF125, TBC1D8, ACSM2A, CATSPER2, FSIP2, AC109486.1, C8orf34, DYNAP, AOPEP, SFT2D2,
RGPD8, KLF8, RPAP2, HLA-V, CCDC169, SLC25A38P1, FLRT2, DUTP7, FAM153B, VNN3P, KLRK1, GTF2IP7, IGFL4, ODF2L, RP11-639E23.1, PLEKHM1P1, GCSAML, ZSCAN30, OR11A1, OR4C45, BMS1P1, S100A14, MSLN, KCNV1, AP000438.4,
LINC00680, SLC22A24, FAM228B, ADH4, RP5-1000K24.2, H2BC16P, KCNK6, RGPD5, TPTEP1, CCDC144A, CAPS, SLIT2, NIBAN3, DNM1P51, B4GALNT2, HOXA13, ABCA17P, KIR3DX1, RP11-231I13.2, HERC2P9, ATP9B, PLA2G2D, SH2D6, RP11-568G20.2, BLOC1S6,
WHAMMP3, XXBAC-BPGBPG24O18.1, AL365202.1, C4orf36, G6PC1, TNNT2, OPRD1, GARNL3, CLK1, AGBL4, SSBP2, RPL36AP29, CCDC180, TPCN2, HSD17B2, TACSTD2, MYOM3, AZGP1, MROH7, ACSM2B, RP5-1063M23.3, SAR1B, SLC34A2, DNAJC22, DMD,
CTB-51E13.1, SLC22A25, REL, TEX9, LINC00933, RP13-36G14.3, SULT1C5P, RP5-882O7.1, PLEKHG6, TMEM236, ANKRD36BP2, RP11-526A4.1, HNF4A, APOL4, SLC24A4, TBC1D8B, F2RL3, SBF1P1, DIP2C-AS1, PRDM7, WHAMMP2, SHISAL2A, LAD1, RP11-124L9.2, FBXO48
